# UUCCUCG

Organism: Homo sapiens
Source: miEAA, miRBase Seed family mature

microRNAs (1):
- hsa-miR-1238-3p
